# GOBP_VESICLE_FUSION_TO_PLASMA_MEMBRANE

Organism: Mus musculus
Source: MSigDB 2026.2.Mm, GO biological process

vesicle fusion to plasma membrane

Members (44):
Cacna1b Cplx1 Cplx2 Cplx3 Cplx4 Doc2a Doc2b Doc2g Erc1 Erc2 Grik5 Myh10 Myh9 Nkd2 Prrt2 Rab3a Rimbp2 Rims1 Rims2 Rph3a Rph3al Snap23 Snap25 Snap29 Snap47
Snapin Stx11 Stx19 Stx1b Stx2 Stxbp1 Syt1 Syt11 Syt13 Syt2 Syt4 Syt5 Syt7 Syt8 Syt9 Trarg1 Unc13a Vamp1 Vamp2

Exact source: GO:0099500
